Organism: Homo sapiens
Source: DisGeNET, all sources
Class: Neoplastic Process

Score 0.3 or more (1):
CDC73

Score 0.1 to 0.3 (2):
CDKN1B, PTH

Score below 0.1, mostly text-mined (71):
- MEN1 (menin 1)
- CCND1 (cyclin D1)
- AKT1 (AKT serine/threonine kinase 1)
- CASR (calcium sensing receptor)
- CTNNB1 (catenin beta 1)
- HPT (hypoparathyroidism)
- RET (ret proto-oncogene)
- TP53 (tumor protein p53)
- PIK3CA (phosphatidylinositol-4,5-bisphosphate 3-kinase catalytic subunit alpha)
- UCHL1 (ubiquitin C-terminal hydrolase L1)
- MIR126 (microRNA 126)
- MIR30B (microRNA 30b)
- ANXA2 (annexin A2)
- APC (APC regulator of Wnt signaling pathway)
- APOB (apolipoprotein B)
- APP (amyloid beta precursor protein)
- BAX (BCL2 associated X, apoptosis regulator)
- BRCA2 (BRCA2 DNA repair associated)
- CD68 (CD68 molecule)
- CDKN2C (cyclin dependent kinase inhibitor 2C)
- CHGA (chromogranin A)
- ERBB2 (erb-b2 receptor tyrosine kinase 2)
- EZH2 (enhancer of zeste 2 polycomb repressive complex 2 subunit)
- FGFR1 (fibroblast growth factor receptor 1)
- FGFR3 (fibroblast growth factor receptor 3)
- MTOR (mechanistic target of rapamycin kinase)
- GSK3B (glycogen synthase kinase 3 beta)
- HMOX1 (heme oxygenase 1)
- IDH1 (isocitrate dehydrogenase (NADP(+)) 1)
- KCNA3 (potassium voltage-gated channel subfamily A member 3)
- KRT19 (keratin 19)
- LGALS3 (galectin 3)
- LRP5 (LDL receptor related protein 5)
- MKI67 (marker of proliferation Ki-67)
- MMP2 (matrix metallopeptidase 2)
- MYC (MYC proto-oncogene, bHLH transcription factor)
- NTRK1 (neurotrophic receptor tyrosine kinase 1)
- PCNA (proliferating cell nuclear antigen)
- PIK3CB (phosphatidylinositol-4,5-bisphosphate 3-kinase catalytic subunit beta)
- PIK3CD (phosphatidylinositol-4,5-bisphosphate 3-kinase catalytic subunit delta)
- PIK3CG (phosphatidylinositol-4,5-bisphosphate 3-kinase catalytic subunit gamma)
- PTEN (phosphatase and tensin homolog)
- PTHLH (parathyroid hormone like hormone)
- PTMS (parathymosin)
- PVT1 (Pvt1 oncogene)
- RB1 (RB transcriptional corepressor 1)
- ROS1 (ROS proto-oncogene 1, receptor tyrosine kinase)
- SDHA (succinate dehydrogenase complex flavoprotein subunit A)
- SFRP1 (secreted frizzled related protein 1)
- SST (somatostatin)
- TERT (telomerase reverse transcriptase)
- TSC1 (TSC complex subunit 1)
- VCAM1 (vascular cell adhesion molecule 1)
- EIF4EBP3 (eukaryotic translation initiation factor 4E binding protein 3)
- AKR1C3 (aldo-keto reductase family 1 member C3)
- GCM2 (GCM transcription factor 2)
- THRAP3 (thyroid hormone receptor associated protein 3)
- SMUG1 (single-strand-selective monofunctional uracil-DNA glycosylase 1)
- CD274 (CD274 molecule)
- BIRC6 (baculoviral IAP repeat containing 6)
- MIB1 (MIB E3 ubiquitin protein ligase 1)
- PRUNE2 (prune homolog 2 with BCH domain)
- MIR139 (microRNA 139)
- MIR155 (microRNA 155)
- MIR222 (microRNA 222)
- MIR296 (microRNA 296)
- MIR371A (microRNA 371a)
- MIR517C (microRNA 517c)
- MIR664A (microRNA 664a)
- LINC-ROR (long independently transcribed non-coding RNA, regulator of reprogramming)
- GLIS2-AS1 (GLIS2 antisense RNA 1)

Disease: Parathyroid Gland Adenocarcinoma
UMLS: C0687150
